PMC5814196 F1
Homo sapiens, Enrichr library PFOCR Pathways 2023

Study: PMC5814196
Set type: genes read from a pathway figure of a published paper
Resource: https://pfocr.wikipathways.org/

Genes (11):
CER1, SMAD4, SIAH1, NLK, INVS, SMAD3, LRP6, NOTUM, APC, SOST, BAMBI
